Organism: Homo sapiens
Source: Probes & Drugs

Targets (45):
- ABCB1 (ATP binding cassette subfamily B member 1): biochemical pActivity 5.93; cellular pActivity 6.49
- ABCB11 (ATP binding cassette subfamily B member 11): biochemical pActivity 4.27
- ABCC9 (ATP binding cassette subfamily C member 9): cellular pActivity 5.66
- ADRA1A (adrenoceptor alpha 1A): biochemical pActivity 5.4; cellular pActivity 5.11
- ADRA1B (adrenoceptor alpha 1B): biochemical pActivity 5.72
- ADRA2C (adrenoceptor alpha 2C): biochemical pActivity 5.15
- ADRB1 (adrenoceptor beta 1): antagonist; biochemical pActivity 6.7; cellular pActivity 6.57; drug target
- ADRB2 (adrenoceptor beta 2): antagonist; biochemical pActivity 7.44; cellular pActivity 7.36
- ADRB3 (adrenoceptor beta 3): cellular pActivity 6.44
- CACNA1C (calcium voltage-gated channel subunit alpha1 C): cellular pActivity 4.9
- CYP1A2 (cytochrome P450 family 1 subfamily A member 2): cellular pActivity 5.48
- CYP2D6 (cytochrome P450 family 2 subfamily D member 6 (gene/pseudogene)): cellular pActivity 5.34
- CYP3A4 (cytochrome P450 family 3 subfamily A member 4): biochemical pActivity 5.3
- GHSR (growth hormone secretagogue receptor): biochemical pActivity 4.77
- HTR1A (5-hydroxytryptamine receptor 1A): cellular pActivity 5.91
- HTR2A (5-hydroxytryptamine receptor 2A): cellular pActivity 6.46
- HTR2B (5-hydroxytryptamine receptor 2B): cellular pActivity 7.04
- HTR2C (5-hydroxytryptamine receptor 2C): biochemical pActivity 5.39; cellular pActivity 6.56
- HTR6 (5-hydroxytryptamine receptor 6): cellular pActivity 5.9
- KCNA5 (potassium voltage-gated channel subfamily A member 5): blocker; biochemical pActivity 4.4
- KCNH2 (potassium voltage-gated channel subfamily H member 2): inhibitor; biochemical pActivity 6.18; cellular pActivity 5.54
- KCNJ11 (potassium inwardly rectifying channel subfamily J member 11): cellular pActivity 5.66
- KCNK2 (potassium two pore domain channel subfamily K member 2): cellular pActivity 5.26
- KCNK3 (potassium two pore domain channel subfamily K member 3): cellular pActivity 5.29
- KMT2A (lysine methyltransferase 2A): biochemical pActivity 4.9
- LMNA (lamin A/C): biochemical pActivity 4.75
- MEN1 (menin 1): biochemical pActivity 4.9
- MTOR (mechanistic target of rapamycin kinase): cellular pActivity 4.68
- NR2E1 (nuclear receptor subfamily 2 group E member 1): cellular pActivity 4.33
- PMP22 (peripheral myelin protein 22): biochemical pActivity 4.32
- SCN10A (sodium voltage-gated channel alpha subunit 10): blocker; drug target
- SCN11A (sodium voltage-gated channel alpha subunit 11): blocker; drug target
- SCN1A (sodium voltage-gated channel alpha subunit 1): blocker; drug target
- SCN2A (sodium voltage-gated channel alpha subunit 2): blocker; drug target
- SCN3A (sodium voltage-gated channel alpha subunit 3): blocker; drug target
- SCN4A (sodium voltage-gated channel alpha subunit 4): blocker; drug target
- SCN5A (sodium voltage-gated channel alpha subunit 5): inhibitor; biochemical pActivity 5.7; cellular pActivity 5.5
- SCN7A (sodium voltage-gated channel alpha subunit 7): blocker; drug target
- SCN8A (sodium voltage-gated channel alpha subunit 8): blocker; drug target
- SCN9A (sodium voltage-gated channel alpha subunit 9): blocker; drug target
- SIGMAR1 (sigma receptor chaperone 1): cellular pActivity 5.77
- SLC22A1 (solute carrier family 22 member 1): cellular pActivity 4.88
- SLC6A2 (solute carrier family 6 member 2): biochemical pActivity 5.09; cellular pActivity 5.52
- SLC6A3 (solute carrier family 6 member 3): biochemical pActivity 5.18; cellular pActivity 5.78
- SLC6A4 (solute carrier family 6 member 4): biochemical pActivity 4.82

Compound: PROPAFENONE
